Organism: Macaca mulatta
Source: Gene Ontology annotations
Aspect: molecular function
Evidence codes: IBA biological aspect of ancestor; IEA electronic annotation

Genes annotated directly (1):
- ASNS: enables, IEA; IBA

GO term: asparagine synthase (glutamine-hydrolyzing) activity
Catalysis of the reaction: ATP + L-aspartate + L-glutamine = AMP + diphosphate + L-asparagine + L-glutamate.
Identifier: GO:0004066
Parent terms: is a carbon-nitrogen ligase activity, with glutamine as amido-N-donor
